# autosomal dominant nonsyndromic deafness 37

Organism: Homo sapiens
Source: Alliance of Genome Resources disease annotations
Evidence codes: IAGP association of genotype and phenotype

An autosomal dominant nonsyndromic deafness that has material basis in heterozygous mutation in the COL11A1 gene on chromosome 1p21.1.

Associated genes (1):
- COL11A1 (collagen type XI alpha 1 chain): implicated, IAGP

Identifier: DOID:0070601
Synonyms: autosomal dominant deafness 37; DFNA37; HEARING LOSS, AUTOSOMAL DOMINANT 37
Parent terms: is a autosomal dominant nonsyndromic deafness
